Organism: Homo sapiens
Source: KEA3, PIPs library
Content: binding partners predicted by PIPs

Interacting proteins (31):
- DCP1B (decapping mRNA 1B)
- BLM (BLM RecQ like helicase)
- DDX3X (DEAD-box helicase 3 X-linked)
- HCLS1 (hematopoietic cell-specific Lyn substrate 1)
- GRAP (GRB2 related adaptor protein)
- PCNA (proliferating cell nuclear antigen)
- EPS15 (epidermal growth factor receptor pathway substrate 15)
- WAS (WASP actin nucleation promoting factor)
- WIPF1 (WAS/WASL interacting protein family member 1)
- APC (APC regulator of Wnt signaling pathway)
- STAT5B (signal transducer and activator of transcription 5B)
- RAD51 (RAD51 recombinase)
- ELP1 (elongator acetyltransferase complex subunit 1)
- STAT5A (signal transducer and activator of transcription 5A)
- PPP6R3 (protein phosphatase 6 regulatory subunit 3)
- TPT1 (tumor protein, translationally-controlled 1)
- JUP (junction plakoglobin)
- MAPRE1 (microtubule associated protein RP/EB family member 1)
- FYN (FYN proto-oncogene, Src family tyrosine kinase)
- CTTN (cortactin)
- POLR2A (RNA polymerase II subunit A)
- MDH2 (malate dehydrogenase 2)
- H4C1 (H4 clustered histone 1)
- CTPS1 (CTP synthase 1)
- RPS3 (ribosomal protein S3)
- DCP1A (decapping mRNA 1A)
- CRKL (CRK like proto-oncogene, adaptor protein)
- PPP1CB (protein phosphatase 1 catalytic subunit beta)
- HDLBP (high density lipoprotein binding protein)
- DDX3Y (DEAD-box helicase 3 Y-linked)
- NACA (nascent polypeptide associated complex subunit alpha)

Kinase: CSNK1E (casein kinase 1 epsilon)
